Organism: Homo sapiens
Source: Enrichr library Rummagene transcription factors
Set type: gene sets mined from supplementary tables of open-access papers
Resource: https://rummagene.com/

Genes (241):
LOX, LAMC2, ITGA5, COL1A1, LOXL3, PCDHB2, GALNT5, PCDHB10, COL9A3, SDC2, NOTCH1, CLSTN2, VWA1, HS3ST1, PCDHGA6, PDGFRA, FBLN5, COL18A1, SDK1, ITGA11, TPSB2, COL8A2, SMAGP, LAMB3, SERPINF2,
COL7A1, HS3ST3B1, COL9A1, GPC4, HS6ST2, COL3A1, CREB3L1, CST3, SDK2, COL5A2, COL10A1, LOXL2, NRXN1, COL4A5, ABI3BP, WT1, FBN2, ITGA10, ITIH5, VCAM1, CD6, MMP3, SCUBE3, LOXL1, ITGA6,
TPSAB1, ITGAM, CSPG4, SULF1, JAM2, COL8A1, OLFML2A, PCDHGA5, PHLDB2, PCDH10, PCDHA9, PCDHB8, PDGFRB, GPC3, PCDHA8, LAMB1, ADAM8, PCDH17, COL16A1, COL6A3, IGSF9, ITGA4, FMOD, FAP, MMP12,
PCDH18, CDH12, CDH2, PCDHA7, CHST1, FOXC1, CLDN11, EGFLAM, ADAMTS5, TGFB1, HS3ST5, VIT, COL6A1, PCDH19, IDUA, CADM4, CDH11, ADAM12, COL6A2, LAMA3, ALCAM, ITGB2, BCL3, COL5A3, CDH13,
ADAMTS4, LUM, GREM1, TIMP1, CDH6, ITGA1, DSEL, CYP1B1, SPARC, JAM3, ITGB3, ITGA2, NDST3, FLRT2, EGFL6, GPC6, LAMA2, FAT3, COL4A4, PTPRD, BGN, COL13A1, CDH19, CHST7, CLDN5,
FBN1, COL9A2, BMP2, GPC2, PCDHGC5, ICAM5, FSCN1, DSC1, MMP1, PDPN, HTRA1, SPOCK3, PCDHB14, CDH10, B4GALT6, GPC1, NID1, SDC1, COL12A1, DCHS1, PDGFA, FAT4, CLSTN3, B3GNT7, HAS1,
CHST5, FOXF1, SPINT2, SERPINH1, IGSF9B, CDH24, MPZ, COL4A2, COL19A1, CTSG, FERMT1, LYVE1, HAPLN1, OGN, HGF, CRISPLD2, ADAM19, PCDHB7, DCN, ECM2, MMP19, MMP10, ELN, VCAN, MMP11,
CD177, COL5A1, FLRT3, IL10, COL1A2, PCDHB11, IL1B, MMP13, PCDHGA7, ADAMTS14, ACAN, ITGB4, FBLN1, ITGA8, PCDH12, ADAMTSL4, ITIH4, KAZALD1, HS3ST3A1, EFEMP2, TNFRSF11B, CHST6, MFAP4, PCDHB12, SERPINE1,
PCDHB6, DSE, THBS1, COL4A6, ANGPT1, FBLN2, PCDHB13, TNC, CSPG5, PXDN, CDH23, COL4A1, MMP16, LAMA4, MMP9, CADM1, PCDHB9, ICAM2, CADM3, FGFRL1, FGF2, PCDH9, MATN3, TGFBI, TLL1,
COL4A3, PDGFB, MFAP2, CHST2, SULF2, THSD4, ITGB8, ADAMTSL2, KIRREL3, ADAMTS9, NID2, PCDHA6, POSTN, IL15, NCR3, COL11A2

Gene list: PMC7857731-elife-63093-supp5.xlsx-ECMdegsTCGAMITFlowvs high-Differentially Expressed ECM Genes In MITFlow Vs MITF High tumours-SKCM TCGA MITF
Study: PMC7857731
